chondroitin sulfate proteoglycan biosynthetic process
Rattus norvegicus, Gene Ontology annotations

The chemical reactions and pathways resulting in the formation of chondroitin sulfate proteoglycans, which consist of a core protein linked to a chondroitin sulfate glycosaminoglycan. The chondroitin sulfate chain is composed of the repeating disaccharide unit beta-(1,4)-D-glucuronic acid-beta-(1,3)-N-acetyl-D-galactosamine, the latter of which can be O-sulfated. Chondroitin sulfate chains are covalently linked to serine/threonine residues (O-linked) of the core protein via a tetrasaccharide linker sequence (xylose-galactose-galactose-glucuronate).

Identifier: GO:0050650
Synonyms: chondroitin sulfate proteoglycan anabolism; chondroitin sulfate proteoglycan biosynthesis; chondroitin sulfate proteoglycan formation; chondroitin sulfate proteoglycan synthesis; chondroitin sulphate proteoglycan biosynthesis; chondroitin sulphate proteoglycan biosynthetic process
Parent terms: is a proteoglycan biosynthetic process; is a chondroitin sulfate proteoglycan metabolic process; is a protein O-linked glycosylation via xylose
Aspect: biological process
Evidence codes: IBA biological aspect of ancestor; IDA direct assay; IEA electronic annotation; ISO sequence orthology; ISS sequence or structural similarity

Genes annotated directly (19):
- B3gat2 (beta-1,3-glucuronyltransferase 2): involved in, IBA
- Igf1 (insulin-like growth factor 1): acts upstream of or within, ISO
- Chst7 (carbohydrate sulfotransferase 7): involved in, IBA; IEA; ISO
- B3galt6 (Beta-1,3-galactosyltransferase 6): involved in, ISO
- Chpf (chondroitin polymerizing factor): acts upstream of or within, ISO | involved in, IBA; IEA; ISO
- Chst12 (carbohydrate sulfotransferase 12): involved in, ISO
- Chst11 (carbohydrate sulfotransferase 11): acts upstream of or within, ISO | involved in, ISO
- Pxylp1 (2-phosphoxylose phosphatase 1): involved in, ISS; IBA; IEA; ISO
- Chsy1 (chondroitin sulfate synthase 1): acts upstream of or within, ISO | involved in, IBA; IEA; ISO
- Xylt1 (xylosyltransferase 1): involved in, ISS; IBA; ISO
- Chsy3 (chondroitin sulfate synthase 3): involved in, IBA; IEA; ISO
- B3gat1 (beta-1,3-glucuronyltransferase 1): involved in, IBA
- Galnt3 (polypeptide N-acetylgalactosaminyltransferase 3): acts upstream of or within, ISO
- B3gat3 (beta-1,3-glucuronyltransferase 3): acts upstream of or within, ISO | involved in, ISO
- Csgalnact2 (chondroitin sulfate N-acetylgalactosaminyltransferase 2): acts upstream of or within, ISO | involved in, IBA; IEA; ISO
- Xylt2 (xylosyltransferase 2): involved in, ISS; IBA; ISO
- Slc35d1 (solute carrier family 35 member D1): acts upstream of or within, ISO
- Chst3 (carbohydrate sulfotransferase 3): acts upstream of or within, ISO | involved in, IDA PMID:16495484; ISS; IBA; IEA; 1 more
- Ugdh (UDP-glucose 6-dehydrogenase): involved in, ISS; ISO

Genes annotated directly: involved in, IEA; ISO (4):
Chpf2, Chst13, Csgalnact1, Slc35b2
